Organism: Arabidopsis thaliana
Source: Gene Ontology annotations
Aspect: molecular function
Evidence codes: IBA biological aspect of ancestor; IDA direct assay; IEA electronic annotation; ISS sequence or structural similarity

Genes annotated directly (3):
- AT1G65820: enables, IBA
- GPX6: enables, ISS PMID:9511228
- GSTF9: enables, IDA PMID:16538523

Genes annotated directly: enables, IEA (6):
GPX2, GPX3, GPX4, GPX5, GPX7, GPX8

GO term: glutathione peroxidase activity
Catalysis of the reaction: 2 glutathione + H2O2 = oxidized glutathione + 2 H2O.
Identifier: GO:0004602
Parent terms: is a peroxidase activity
